CSPG4P10 (Homo sapiens): relations recorded in curated interaction databases

CSPG4P10 interacts with APEX1 (BioGRID) [PMID 28986522].